Organism: Homo sapiens
Source: Harmonizome dataset HMDB Metabolites of Enzymes
Set type: metabolite
Association: protein-metabolite associations by manual literature curation
Measurement: association by literature curation

Genes (77):
- PLD6 (phospholipase D family member 6)
- ATP8B2 (ATPase phospholipid transporting 8B2)
- PITPNM3 (PITPNM family member 3)
- SCGB1A1 (secretoglobin family 1A member 1)
- ATP8A1 (ATPase phospholipid transporting 8A1)
- PCYT1A (phosphate cytidylyltransferase 1A, choline)
- LPCAT2 (lysophosphatidylcholine acyltransferase 2)
- ATP10D (ATPase phospholipid transporting 10D (putative))
- PCYT1B (phosphate cytidylyltransferase 1B, choline)
- ATP8A2 (ATPase phospholipid transporting 8A2)
- PLA2G4A (phospholipase A2 group IVA)
- PLA2G1B (phospholipase A2 group IB)
- LYPLA2 (lysophospholipase 2)
- LPCAT3 (lysophosphatidylcholine acyltransferase 3)
- PLSCR2 (phospholipid scramblase 2)
- PLA2G2C (phospholipase A2 group IIC)
- PLD1 (phospholipase D1)
- PEBP4 (phosphatidylethanolamine binding protein 4)
- ATP9A (ATPase phospholipid transporting 9A)
- PLA2G2E (phospholipase A2 group IIE)
- BDH1 (3-hydroxybutyrate dehydrogenase 1)
- PLA2G3 (phospholipase A2 group III)
- ATP8B3 (ATPase phospholipid transporting 8B3)
- ATP10B (ATPase phospholipid transporting 10B (putative))
- PLSCR4 (phospholipid scramblase 4)
- SGMS1 (sphingomyelin synthase 1)
- PCTP (phosphatidylcholine transfer protein)
- PLSCR5 (phospholipid scramblase family member 5)
- ABCB4 (ATP binding cassette subfamily B member 4)
- PITPNM2 (phosphatidylinositol transfer protein membrane associated 2)
- PLA2G4B (phospholipase A2 group IVB)
- PLA2G2F (phospholipase A2 group IIF)
- PLA2G15 (phospholipase A2 group XV)
- PITPNA (phosphatidylinositol transfer protein alpha)
- PLD3 (phospholipase D family member 3)
- LCAT (lecithin-cholesterol acyltransferase)
- PITPNM1 (phosphatidylinositol transfer protein membrane associated 1)
- PLCD3 (phospholipase C delta 3)
- PITPNB (phosphatidylinositol transfer protein beta)
- PLA2G12A (phospholipase A2 group XIIA)
- PLA2G5 (phospholipase A2 group V)
- PLA2G2D (phospholipase A2 group IID)
- ATP11B (ATPase phospholipid transporting 11B (putative))
- PLA2G12B (phospholipase A2 group XIIB)
- MOGAT2 (monoacylglycerol O-acyltransferase 2)
- PLTP (phospholipid transfer protein)
- PLA2G4F (phospholipase A2 group IVF)
- ATP8B1 (ATPase phospholipid transporting 8B1)
- LYPLA1 (lysophospholipase 1)
- PLA2G4E (phospholipase A2 group IVE)
- APOA5 (apolipoprotein A5)
- PLD4 (phospholipase D family member 4)
- LPCAT1 (lysophosphatidylcholine acyltransferase 1)
- ARFGAP1 (ARF GTPase activating protein 1)
- SGMS2 (sphingomyelin synthase 2)
- PLA2G10 (phospholipase A2 group X)
- ATP11C (ATPase phospholipid transporting 11C (ATP11C blood group))
- CHKA (choline kinase alpha)
- PLSCR3 (phospholipid scramblase 3)
- PLB1 (phospholipase B1)
- ATP10A (ATPase phospholipid transporting 10A (putative))
- CLC (Charcot-Leyden crystal galectin)
- PLA2G2A (phospholipase A2 group IIA)
- PLA2G4C (phospholipase A2 group IVC)
- PTDSS1 (phosphatidylserine synthase 1)
- CHPT1 (choline phosphotransferase 1)
- PLSCR1 (phospholipid scramblase 1)
- ATP8B4 (ATPase phospholipid transporting 8B4 (putative))
- LRAT (lecithin retinol acyltransferase)
- PNPLA6 (patatin like domain 6, lysophospholipase)
- ATP11A (ATPase phospholipid transporting 11A)
- CEPT1 (choline/ethanolamine phosphotransferase 1)
- PEMT (phosphatidylethanolamine N-methyltransferase)
- PLA2G4D (phospholipase A2 group IVD)
- PLA2G6 (phospholipase A2 group VI)
- PLD2 (phospholipase D2)
- PEBP1 (phosphatidylethanolamine binding protein 1)

Gene list: PC(18:3(9Z,12Z,15Z)/14:0)
Link: http://www.hmdb.ca/metabolites/HMDB08196
